# T54-Hypothalamus Male 2W

Organism: Rattus norvegicus
Source: Enrichr library MoTrPAC 2023
Set type: genes responding to endurance training in rat tissues
Resource: https://motrpac-data.org/

Up-regulated or higher (6):
- Daam2 (dishevelled associated activator of morphogenesis 2)
- Hbb-bs (hemoglobin, beta adult s chain)
- LOC100911744
- Myh9 (myosin, heavy chain 9)
- Tmem45a (transmembrane protein 45A)
- Wdr62 (WD repeat domain 62)
